Set: PMC2999349 F3
Species: Homo sapiens
Database: Enrichr library PFOCR Pathways 2023
Study: PMC2999349
Set type: genes read from a pathway figure of a published paper
Resource: https://pfocr.wikipathways.org/

Genes (9):
PLCB1 PPP2R2B PTPRD PTPRG RDH16 RDH16F2 RDH19 RDH5 RDH9
